HDAC1
Homo sapiens, Harmonizome dataset Hub Proteins Protein-Protein Interactions

histone deacetylase 1. Histone acetylation and deacetylation, catalyzed by multisubunit complexes, play a key role in the regulation of eukaryotic gene expression. The protein encoded by this gene belongs to the histone deacetylase/acuc/apha family and is a component of the histone deacetylase complex. It also interacts with retinoblastoma tumor-suppressor protein and this complex is a key element in the control of cell proliferation and differentiation. Together with metastasis-associated protein-2, it deacetylates p53 and modulates its effect on cell growth and apoptosis. [provided by RefSeq, Jul 2008] (NCBI Entrez Gene Database, 3065)

Link: http://www.ncbi.nlm.nih.gov/gene/3065
Set type: hub protein
Association: protein-hub protein associations from aggregated protein-protein interaction data
Measurement: association by data aggregation

Genes (337):
CHD1, EDNRA, DDX5, ZBTB16, MBD3L1, ESR1, SALL1, STAT5A, ELK1, MXD1, BAZ2A, PCNA, NF1, CIITA, ING1, SMAD7, PRDM1, NFIX, PHF21A, NUP98, HDAC1, SPEN, MAGEA6, UBC, HSF1,
SP3, SMAD3, LMO4, MORF4L2, SMARCB1, CNTN2, YWHAB, FOXG1, CIRSR, SMAD2, TLE1, ZNF395, PHB1, TAL1, ATM, NRIP1, CDH1, REST, RBBP4, EID2, DMAP1, CREM, CCND1, E2F1, SUMO2,
GATAD2A, NFKB2, AR, EZH2, NPM1, H4C1, EED, NFE4, SAMSN1, MBD2, CHD4, REPIN1, MNT, CSNK1E, GABPA, MBTPS1, TBP, PITX2, RAP1A, CDKN1A, TP73, HSD11B2, STAT3, TLE4, PRKACA,
MECOM, CSNK2A2, DNMT1, ARID4A, TPD52L1, PLAGL1, MBD4, IKZF1, TAF6, MYC, FOSL1, DAXX, EP300, GATAD2B, NR1D2, APEX1, MBD3, HCFC1, BHLHE41, ING2, SYK, ALL1, TP53, ATRX, ENO1,
SNAI2, NSD2, PPP2R1B, SMARCA2, EID2B, BCL6B, TFCP2, HIC1, NCOR1, RFX1, HUS1, RUNX3, KLF5, BCL11B, SIN3B, FOXO3, MYT1, GLI2, SPI1, HEY2, BANF1, RFC1, CTBP1, RELA, UHRF1,
ZNF148, SAP18, FKBP3, TRAF6, BUB3, CCDC6, KDM4A, HDAC9, ATR, CBFA2T3, MAPK8, RUNX1, PFDN5, MACROH2A1, HOXA11, BUB1B, HNRNPD, HIF1AN, BRCA1, APBB1, PHF12, GRIP1, ARID4B, PTMA, KLF11,
HDAC3, TOP2B, ETHE1, DACH1, KCTD11, ZNF76, PPP4R3A, FRA10F, HDAC7, POU5F1, RBBP7, CABIN1, CRYAB, IFRD1, DDB2, HES1, CHD3, MORF4L1, H3C1, NR2E3, HBP1, CUX2, E4F1, CEBPB, ACTA1,
BCL3, MIER1, SERPINB5, DDX17, RBP1, PRDM5, TOP2A, MAPK10, PADI4, BCL6, STAT2, UHRF2, BRMS1, NR0B2, PAX3, SKIL, NCOR2, MTA3, PBX1, SUV39H1, HSPA4, UBE2I, SATB2, CSNK2A1, NUP54,
LEF1, RCOR1, DHX30, PIAS3, TCF19, BNIP3, LCOR, BCOR, PPP1CA, TAB2, RBL2, SAP30, TGIF1, BACH1, KMT2A, CDK5R1, RUVBL2, NONO, VHL, SMAD5, SOX2, CDYL, SOX6, KLF4, HIF1A,
KLF1, CBX5, SNAI3, PPA1, CEBPA, PIAS4, ZBTB7A, PAPOLA, MYOD1, KAT5, APPL1, MKX, MEN1, CEBPD, INSM1, CTNNB1, MEF2A, STRA13, RUNX1T1, SMARCC2, NR3C1, GLI1, CDC20, RFC4, MAGEA1,
SMARCA4, RUNX2, BRMS1L, JUN, SAP30L, HR, HINFP, PHB2, SMARCE1, RBL1, GLI3, RB1, OVOL1, SATB1, NFKBIA, NFKB1, DNMT3A, PML, MTA2, BUB1, E2F4, ZEB2, DACT1, GATA1, CHFR,
PEX14, BCL11A, MAPK9, SMAD1, GFI1, MAFK, SKOR1, CEP41, EMD, RBPJ, CREB1, ZFPM2, KDM1A, NUDT21, ZFP36, UBASH3B, SIN3A, MTA1, SENP1, GTF2I, HDAC2, MAD1L1, RERE, SAP130, MDM2,
TBX3, SFPQ, PPP1CC, DNMT3L, HELLS, DZIP3, MECP2, SETDB1, STAT1, POU2F1, ESCO2, ADD1, TXNIP, YY1, PPARD, NR2F2, ZMYM2, TRIM27, RAD9A, PARP1, MBD3L2, KDM5C, SP1, ZMYND11, TAF1B,
TGIF2, CREBBP, NFYC, DNMT3B, EFCAB6, GCM1, HSPD1, SNAI1, SMAD4, SUDS3, HMG20B, NR2E1
